Disease: Muscle Rigidity
Species: Homo sapiens
Database: DisGeNET, all sources
UMLS: C0026837
Class: Sign or Symptom

Score 0.3 or more (5):
- GCH1 (GTP cyclohydrolase 1)
- PDE8B (phosphodiesterase 8B)
- CYP2D6 (cytochrome P450 family 2 subfamily D member 6 (gene/pseudogene))
- NPY (neuropeptide Y)
- NTS (neurotensin)

Score 0.1 to 0.3 (143):
- SLC6A3 (solute carrier family 6 member 3)
- MAPT (microtubule associated protein tau)
- LRRK2 (leucine rich repeat kinase 2)
- MECP2 (methyl-CpG binding protein 2)
- PSEN1 (presenilin 1)
- SNCA (synuclein alpha)
- BRAT1 (BRCA1 associated ATM activator 1)
- GBA1 (glucosylceramidase beta 1)
- HTT (huntingtin)
- ATXN3 (ataxin 3)
- PRKN (parkin RBR E3 ubiquitin protein ligase)
- TBP (TATA-box binding protein)
- JPH3 (junctophilin 3)
- PINK1 (PTEN induced kinase 1)
- C9orf72 (C9orf72-SMCR8 complex subunit)
- AARS1 (alanyl-tRNA synthetase 1)
- ACTB (actin beta)
- ADAR (adenosine deaminase RNA specific)
- ADH1C (alcohol dehydrogenase 1C (class I), gamma polypeptide)
- ATP6V1A (ATPase H+ transporting V1 subunit A)
- CACNA1A (calcium voltage-gated channel subunit alpha1 A)
- CACNA1B (calcium voltage-gated channel subunit alpha1 B)
- LYST (lysosomal trafficking regulator)
- CLCN1 (chloride voltage-gated channel 1)
- CLTC (clathrin heavy chain)
- CRYAB (crystallin alpha B)
- CSF1R (colony stimulating factor 1 receptor)
- CTSD (cathepsin D)
- DCTN1 (dynactin subunit 1)
- DHCR24 (24-dehydrocholesterol reductase)
- DNM1 (dynamin 1)
- EEF1A2 (eukaryotic translation elongation factor 1 alpha 2)
- EIF4G1 (eukaryotic translation initiation factor 4 gamma 1)
- FGF12 (fibroblast growth factor 12)
- FGFR1 (fibroblast growth factor receptor 1)
- FMR1 (fragile X messenger ribonucleoprotein 1)
- FTL (ferritin light chain)
- GABRB2 (gamma-aminobutyric acid type A receptor subunit beta2)
- GABRG2 (gamma-aminobutyric acid type A receptor subunit gamma2)
- GCDH (glutaryl-CoA dehydrogenase)
- GLRA1 (glycine receptor alpha 1)
- GLRB (glycine receptor beta)
- GLUD2 (glutamate dehydrogenase 2)
- GNAO1 (G protein subunit alpha o1)
- GRIN2D (glutamate ionotropic receptor NMDA type subunit 2D)
- KCNA2 (potassium voltage-gated channel subfamily A member 2)
- KCNB1 (potassium voltage-gated channel subfamily B member 1)
- KIF11 (kinesin family member 11)
- KRAS (KRas proto-oncogene, GTPase)
- LDHA (lactate dehydrogenase A)
- LOXL1 (lysyl oxidase like 1)
- MYO5A (myosin VA)
- NTRK2 (neurotrophic receptor tyrosine kinase 2)
- NR4A2 (nuclear receptor subfamily 4 group A member 2)
- PDGFB (platelet derived growth factor subunit B)
- PDGFRB (platelet derived growth factor receptor beta)
- PODXL (podocalyxin like)
- POLG (DNA polymerase gamma, catalytic subunit)
- PPP3CA (protein phosphatase 3 catalytic subunit alpha)
- PRKCG (protein kinase C gamma)
- PRNP (prion protein (Kanno blood group))
- HTRA1 (HtrA serine peptidase 1)
- PTS (6-pyruvoyltetrahydropterin synthase)
- RANBP2 (RAN binding protein 2)
- RYR1 (ryanodine receptor 1)
- ATXN2 (ataxin 2)
- ATXN8OS (ATXN8 opposite strand lncRNA)
- SCN3A (sodium voltage-gated channel alpha subunit 3)
- SCN8A (sodium voltage-gated channel alpha subunit 8)
- SLC1A2 (solute carrier family 1 member 2)
- SLC20A2 (solute carrier family 20 member 2)
- SMPD1 (sphingomyelin phosphodiesterase 1)
- SPR (sepiapterin reductase)
- STXBP1 (syntaxin binding protein 1)
- TH (tyrosine hydroxylase)
- TNNT1 (troponin T1, slow skeletal type)
- UBTF (upstream binding transcription factor)
- UCHL1 (ubiquitin C-terminal hydrolase L1)
- XPA (XPA, DNA damage recognition and repair factor)
- YWHAG (tyrosine 3-monooxygenase/tryptophan 5-monooxygenase activation protein gamma)
- AP3B2 (adaptor related protein complex 3 subunit beta 2)
- PLA2G6 (phospholipase A2 group VI)
- CASK (calcium/calmodulin dependent serine protein kinase)
- SYNGAP1 (synaptic Ras GTPase activating protein 1)
- SYNJ1 (synaptojanin 1)
- SLC6A5 (solute carrier family 6 member 5)
- PLAA (phospholipase A2 activating protein)
- ITM2B (integral membrane protein 2B)
- SNCAIP (synuclein alpha interacting protein)
- DNAJC6 (DnaJ heat shock protein family (Hsp40) member C6)
- GPHN (gephyrin)
- STUB1 (STIP1 homology and U-box containing protein 1)
- TUBB4A (tubulin beta 4A class IVa)
- AFG3L2 (AFG3 like matrix AAA peptidase subunit 2)
- WDR45 (WD repeat domain 45)
- PARK7 (Parkinsonism associated deglycase)
- CNKSR2 (connector enhancer of kinase suppressor of Ras 2)
- TRAK1 (trafficking kinesin protein 1)
- DNAJC13 (DnaJ heat shock protein family (Hsp40) member C13)
- SZT2 (SZT2 subunit of KICSTOR complex)
- ATP13A2 (ATPase cation transporting 13A2)
- FRRS1L (ferric chelate reductase 1 like)
- FBXO7 (F-box protein 7)
- PNKD (PNKD metallo-beta-lactamase domain containing)
- PARS2 (prolyl-tRNA synthetase 2, mitochondrial)
- NECAP1 (NECAP endocytosis associated 1)
- CHMP2B (charged multivesicular body protein 2B)
- GIGYF2 (GRB10 interacting GYF protein 2)
- ABCA12 (ATP binding cassette subfamily A member 12)
- CYFIP2 (cytoplasmic FMR1 interacting protein 2)
- COQ2 (coenzyme Q2, polyprenyltransferase)
- HTRA2 (HtrA serine peptidase 2)
- ATL1 (atlastin GTPase 1)
- REEP2 (receptor accessory protein 2)
- ACTL6B (actin like 6B)
- WWOX (WW domain containing oxidoreductase)
- INPP5K (inositol polyphosphate-5-phosphatase K)
- VPS13C (vacuolar protein sorting 13 homolog C)
- SLC30A10 (solute carrier family 30 member 10)
- FOXRED1 (FAD dependent oxidoreductase domain containing 1)
- VPS35 (VPS35 retromer complex component)
- GJC2 (gap junction protein gamma 2)
- SIL1 (SIL1 nucleotide exchange factor)
- ARV1 (ARV1 fatty acid homeostasis modulator)
- UBA5 (ubiquitin like modifier activating enzyme 5)
- DHDDS (dehydrodolichyl diphosphate synthase subunit)
- PANK2 (pantothenate kinase 2)
- COASY (Coenzyme A synthase)
- SLC19A3 (solute carrier family 19 member 3)
- ASXL3 (ASXL transcriptional regulator 3)
- DDHD1 (DDHD domain containing 1)
- LNPK (lunapark, ER junction formation factor)
- C19orf12 (chromosome 19 open reading frame 12)
- ATAD1 (ATPase family AAA domain containing 1)
- PRRT2 (proline rich transmembrane protein 2)
- NUS1 (NUS1 dehydrodolichyl diphosphate synthase subunit)
- NDUFAF6 (NADH:ubiquinone oxidoreductase complex assembly factor 6)
- ARX (aristaless related homeobox)
- SLC13A5 (solute carrier family 13 member 5)
- TMEM240 (transmembrane protein 240)
- HCN1 (hyperpolarization activated cyclic nucleotide gated potassium channel 1)
- ATXN8 (ataxin 8)
- RNU4ATAC (RNA, U4atac small nuclear)

Score below 0.1, mostly text-mined (172):
ERBB2, AFM, LMNA, YAP1, SELENON, CD36, CDC42, DRD2, ELN, FN1, GLI2, LMNB1, MYH2, PAEP, PAFAH1B1, TAFAZZIN, TGFB1, YWHAE, ROCK2, TRIOBP, SF3B1, TET2, TRPV4, CDH23, ASXL1,
LINC01672, RN7SL263P, ADM, ANGPT1, AIRE, APOE, APP, ARSD, ATM, ATP2B2, BDNF, CA2, CAPN2, CDK2, CS, CSF2, CSHL1, CTNNB1, CYLD, DES, DMD, DNM2, DSC3, EGFR, EIF5A,
EMP1, FGA, FGB, FGG, FHL1, FOXO1, FUS, GAD2, GFAP, GLUL, HIF1A, DNAJB1, HTR2A, HTR2C, TNC, RBPJ, INS, KLHL27, ITGB1, ITGB3, IVL, KCNA1, KRT19, LALBA, LAMC2,
LIM2, LPA, LYZ, SMAD1, SMAD6, MEFV, MYO1B, MYH6, MYO6, PPP1R12A, NEB, NOS3, PCSK6, SERPINB9, PIM1, FXYD1, PLN, POMC, MAPK3, MAPK8, PRSS2, PTH, PTHLH, PTK2, PTPN1,
PYCR1, RAD51, RAP2A, REN, RFC1, SCN4A, SFTPC, SKP2, SLC3A2, SLC7A1, SLC18A2, SLC19A1, FSCN1, SOD1, SOX4, SREBF1, STAT3, STIM1, VAMP2, TBX1, TERF1, TLR3, TLR4, TNNI3, TNXB,
TP53, TYMS, UMOD, VCL, VIM, XPO1, LHX3, ANP32A, BRAP, CDC42BPA, MBD2, MSC, ITGB1BP1, LONP1, BCAR1, SH3PXD2A, KIAA0319, ABCB6, CITED2, ZBTB18, MYH15, KLHDC2, TMEFF2, SMPX, FLVCR1,
FOXP3, NCKIPSD, PAF1, TMEM106B, DPYSL5, NYX, TNMD, TFB2M, COA7, MAPKAP1, ADIPOR2, KIAA0319L, LOXL4, CCDC62, CARD16, TWIST2, PTRH1, DNAJB1P1, BPIFA4P, SCFV, CCR2, MFT2
